# cation-transporting ATPase complex

Organism: Mus musculus
Source: Gene Ontology annotations
Aspect: cellular component
Evidence codes: IEA electronic annotation; ISO sequence orthology

Protein complex that carries out the reaction: ATP + H2O + cation(out) = ADP + phosphate + cation(in).

Genes annotated directly (5):
- Chp1 (calcineurin-like EF hand protein 1): part of, IEA; ISO
- Chp2 (calcineurin-like EF hand protein 2): part of, IEA; ISO
- Slc9a1 (solute carrier family 9 (sodium/hydrogen exchanger), member 1): part of, IEA; ISO
- Slc9a3 (solute carrier family 9 (sodium/hydrogen exchanger), member 3): part of, ISO
- Tesc (tescalcin): part of, ISO

Further genes annotated to more specific terms (44):
- Atp6ap1 (ATPase, H+ transporting, lysosomal accessory protein 1)
- Atp1a2 (ATPase, Na+/K+ transporting, alpha 2 polypeptide)
- Atp6v1c1 (ATPase, H+ transporting, lysosomal V1 subunit C1)
- Atp6ap2 (ATPase, H+ transporting, lysosomal accessory protein 2)
- Fxyd2 (FXYD domain-containing ion transport regulator 2)
- Atp6v1e2 (ATPase, H+ transporting, lysosomal V1 subunit E2)
- Atp1b3 (ATPase, Na+/K+ transporting, beta 3 polypeptide)
- Vma22 (vacuolar ATPase assembly factor VMA22)
- Atp6v0e2 (ATPase, H+ transporting, lysosomal V0 subunit E2)
- Atp6v1d (ATPase, H+ transporting, lysosomal V1 subunit D)
- Spaar (small regulatory polypeptide of amino acid response)
- Vma12 (vacuolar ATPase assembly factor VMA12)
- Atp6v1g1 (ATPase, H+ transporting, lysosomal V1 subunit G1)
- Atp6v1a (ATPase, H+ transporting, lysosomal V1 subunit A)
- Atp1a4 (ATPase, Na+/K+ transporting, alpha 4 polypeptide)
- Atp2a2 (ATPase, Ca++ transporting, cardiac muscle, slow twitch 2)
- Atp6v1b2 (ATPase, H+ transporting, lysosomal V1 subunit B2)
- Atp6v0a2 (ATPase, H+ transporting, lysosomal V0 subunit A2)
- Atp6v1g2 (ATPase, H+ transporting, lysosomal V1 subunit G2)
- Atp6ap1l (ATPase, H+ transporting, lysosomal accessory protein 1-like)
- Atp6v1h (ATPase, H+ transporting, lysosomal V1 subunit H)
- Atp4b (ATPase, H+/K+ exchanging, beta polypeptide)
- Atp1b4 (ATPase Na+/K+ transporting, beta 4 polypeptide)
- Atp6v1b1 (ATPase, H+ transporting, lysosomal V1 subunit B1)
- Atp6v0d1 (ATPase, H+ transporting, lysosomal V0 subunit D1)
- Atp6v0a4 (ATPase, H+ transporting, lysosomal V0 subunit A4)
- Tcirg1 (T cell, immune regulator 1, ATPase, H+ transporting, lysosomal V0 protein A3)
- Atp6v1c2 (ATPase, H+ transporting, lysosomal V1 subunit C2)
- Atp6v0e (ATPase, H+ transporting, lysosomal V0 subunit E)
- Atp1a3 (ATPase, Na+/K+ transporting, alpha 3 polypeptide)
- Atp1b1 (ATPase, Na+/K+ transporting, beta 1 polypeptide)
- Pln (phospholamban)
- Atp6v1e1 (ATPase, H+ transporting, lysosomal V1 subunit E1)
- Fxyd4 (FXYD domain-containing ion transport regulator 4)
- Atp6v0c (ATPase, H+ transporting, lysosomal V0 subunit C)
- Atp6v0a1 (ATPase, H+ transporting, lysosomal V0 subunit A1)
- Atp1b2 (ATPase, Na+/K+ transporting, beta 2 polypeptide)
- Atp1a1 (ATPase, Na+/K+ transporting, alpha 1 polypeptide)
- Atp6v1f (ATPase, H+ transporting, lysosomal V1 subunit F)
- Atp6v0b (ATPase, H+ transporting, lysosomal V0 subunit B)
- Fxyd1 (FXYD domain-containing ion transport regulator 1)
- Rnasek (ribonuclease, RNase K)
- Atp6v0d2 (ATPase, H+ transporting, lysosomal V0 subunit D2)
- Atp6v1g3 (ATPase, H+ transporting, lysosomal V1 subunit G3)

Identifier: GO:0090533
Parent terms: is a ATPase dependent transmembrane transport complex
Child terms with annotated genes: sodium:potassium-exchanging ATPase complex (12); proton-transporting V-type ATPase complex (30); calcium ion-transporting ATPase complex (2)
